Organism: Drosophila melanogaster
Source: Alliance of Genome Resources curated wild-type expression
Further genes annotated only to more specific terms: 315

Genes expressed here (62):
- ac (achaete): (embryonic stage 10, immunohistochemistry) PMID:12835378; (embryonic stage 8, immunohistochemistry) PMID:12835378; 3 more
- alphaTub67C (alpha-Tubulin at 67C): (embryonic stage 8, in situ reporter) PMID:17457927; (embryonic stage 6, in situ reporter) PMID:17457927; 1 more
- ase (asense): (embryonic stage 17, transcript expression) PMID:2461300; (embryonic stage 16, transcript expression) PMID:2461300; 7 more
- btd (buttonhead): (early extended germ band stage, RNA in situ) PMID:9334278; (embryonic stage 9, RNA in situ) PMID:9334278; 14 more
- Calr (Calreticulin): (embryonic stage 9, RNA in situ) PMID:14508319
- cas (castor): (embryonic stage, transcript expression) PMID:1418995; (embryonic stage 11, immunohistochemistry) PMID:12835380; 5 more
- D (Dichaete): (embryonic cycle 14, RNA in situ) PMID:8951062; (embryonic stage 7, immunohistochemistry) PMID:10753518; 6 more
- dac (dachshund): (embryonic stage 11, RNA in situ) PMID:20435033; (embryonic stage 10, immunohistochemistry) PMID:12835380; 2 more
- Dark (Death-associated APAF1-related killer): (embryonic stage 11, RNA in situ) PMID:10619022; (embryonic stage 10, RNA in situ) PMID:10619022
- Delta (delta): (embryonic stage 13, RNA in situ) PMID:2128477; (embryonic stage 12, RNA in situ) PMID:2128477; 6 more
- Dll (Distal-less): (embryonic stage 11, RNA in situ) PMID:20435033
- dlp (dally-like): (embryonic stage 8, RNA in situ) PMID:11091094; (embryonic stage 7, RNA in situ) PMID:11091094; 2 more
- Doc1 (Dorsocross1): (embryonic stage 7, immunohistochemistry) PMID:12783790; (embryonic stage 5, immunohistochemistry) PMID:12783790; 7 more
- Doc2 (Dorsocross2): (embryonic stage 9, immunohistochemistry) PMID:12783790; (embryonic stage 10, immunohistochemistry) PMID:12783790; 7 more
- Doc3 (Dorsocross3): (embryonic stage 5, immunohistochemistry) PMID:12783790; (embryonic stage 11, immunohistochemistry) PMID:12783790; 7 more
- dpn (deadpan): (embryonic stage 8, immunohistochemistry) PMID:12835378
- east (enhanced adult sensory threshold): (embryonic stage, RNA in situ) PMID:1426631; (embryonic stage, transcript expression) PMID:1426631
- edl (ETS-domain lacking): (embryonic stage 8, RNA in situ) PMID:11357138; (embryonic stage 7, RNA in situ) PMID:11357138; 2 more
- ems (empty spiracles): (embryonic stage 11, immunohistochemistry) PMID:12835380; (embryonic stage 10, immunohistochemistry) PMID:12835380; 1 more
- erm (earmuff): (embryonic stage 5, RNA in situ) PMID:20849572; (embryonic stage 4, RNA in situ) PMID:20849572
- ey (eyeless): (embryonic stage 11, RNA in situ) PMID:12835380; (embryonic stage 10, immunohistochemistry) PMID:12835380; 4 more
- Fas2 (Fasciclin 2): (embryonic stage 11, immunohistochemistry) PMID:12835380; (embryonic stage 9, immunohistochemistry) PMID:12835380; 1 more
- fd102C (forkhead domain 102C): (embryonic stage 9, RNA in situ) PMID:14745961
- fz2 (frizzled 2): (embryonic stage 10, immunohistochemistry) PMID:8717036; (embryonic stage 10, RNA in situ) PMID:8717036
- Gsc (Goosecoid): (blastoderm stage, in situ reporter) PMID:8670808; (blastoderm stage, RNA in situ) PMID:8670808
- ham (hamlet): (embryonic stage 12, RNA in situ) PMID:12193790; (gastrula stage, immunohistochemistry) PMID:12193790; 28 more
- HGTX (HGTX): (embryonic stage 6, RNA in situ) PMID:12128210; (embryonic stage 6, RNA in situ) PMID:19232326; 5 more
- hkb (huckebein): (embryonic stage 10, RNA in situ) PMID:12835380; (embryonic stage 9, in situ reporter) PMID:12835380; 3 more
- Hmx (H6-like-homeobox): (embryonic stage 8, RNA in situ) PMID:11091080; (embryonic stage 11, RNA in situ) PMID:11091080; 8 more
- hth (homothorax): (embryonic stage 11, RNA in situ) PMID:20435033
- htl (heartless): (embryonic stage 11, RNA in situ) PMID:15385159
- Imp (IGF-II mRNA-binding protein): (embryonic stage 8, RNA in situ) PMID:10940634; (embryonic stage 9, RNA in situ) PMID:10940634
- insc (inscuteable): (embryonic stage 6, northern) PMID:8626022; (embryonic stage 4, northern) PMID:9347916; 2 more
- ko (knockout): (embryonic stage 10, RNA in situ) PMID:9311990
- l(1)sc (lethal of scute): (embryonic stage 10, immunohistochemistry) PMID:12835378; (embryonic stage, RNA in situ) PMID:3607875; 4 more
- l(3)mbt (lethal (3) malignant brain tumor): (embryonic stage 10, RNA in situ) PMID:8555106
- lbe (ladybird early): (embryonic stage 11, immunohistochemistry) PMID:12835380; (embryonic stage 9, immunohistochemistry) PMID:12835380; 1 more
- lov (jim lovell): (embryonic stage 11, immunohistochemistry) PMID:23620738; (embryonic stage 10, immunohistochemistry) PMID:23620738; 2 more
- mars (mars): (embryonic stage 12, RNA in situ) PMID:15261830
- mirr (mirror): (embryonic stage 11, in situ reporter) PMID:12835379; (embryonic stage 9, in situ reporter) PMID:12835379; 1 more
- N (Notch): (embryonic stage 14, RNA in situ) PMID:3123218
- nrm (neuromusculin): (embryonic stage 7, in situ reporter) PMID:2509189; (embryonic stage 8, in situ reporter) PMID:2509189
- nub (nubbin): (embryonic stage 10, immunohistochemistry) PMID:12835380; (embryonic stage 11, immunohistochemistry) PMID:12835380; 1 more
- oc (ocelliless): (embryonic stage 16, RNA in situ) PMID:9334278; (extended germ band stage, RNA in situ) PMID:9334278; 18 more
- Optix (optix): (embryonic stage, RNA in situ) PMID:10381573; (embryonic stage 14, RNA in situ) PMID:10751176
- Poxn (Pox neuro): (embryonic stage 11, immunohistochemistry) PMID:12702651; (embryonic stage 10, immunohistochemistry) PMID:12702651
- pros (prospero): (embryonic stage 7, RNA in situ) PMID:1720353; (embryonic stage 6, RNA in situ) PMID:1720353; 3 more
- Rfx (Rfx): (embryonic stage 12, RNA in situ) PMID:10767550; (embryonic stage 12, immunohistochemistry) PMID:11335126
- run (runt): (embryonic stage 9, immunohistochemistry) PMID:12835380; (embryonic stage 10, immunohistochemistry) PMID:12835380; 1 more
- sc (scute): (embryonic stage 10, immunohistochemistry) PMID:12835378; (embryonic stage 11, immunohistochemistry) PMID:12835378
- sktl (skittles): (embryonic stage 4, northern) PMID:9347916; (embryonic stage 5, RNA in situ) PMID:9832529; 1 more
- slp1 (sloppy paired 1): (embryonic stage 9, immunohistochemistry) PMID:12835380; (embryonic stage 8, immunohistochemistry) PMID:12835380; 3 more
- SoxN (SoxNeuro): (embryonic stage 7, RNA in situ) PMID:10781960; (embryonic stage 6, RNA in situ) PMID:10781960; 2 more
- sv (shaven): (embryonic stage 11, immunohistochemistry) PMID:12702651; (embryonic stage 10, immunohistochemistry) PMID:12702651; 2 more
- Ten-m (Tenascin major): (embryonic stage 10, immunohistochemistry) PMID:8070401
- TfAP-2 (Transcription factor AP-2): (embryonic stage 11, RNA in situ) PMID:9867351; (embryonic stage 13, RNA in situ) PMID:9867351; 4 more
- tll (tailless): (embryonic stage 5, RNA in situ) PMID:9334278; (embryonic stage 10, RNA in situ) PMID:9334278; 25 more
- Tollo (tollo): (gastrula stage, RNA in situ) PMID:12617819; (embryonic stage 12, RNA in situ) PMID:12617819; 8 more
- toy (twin of eyeless): (embryonic stage 9, immunohistochemistry) PMID:12835380; (embryonic stage 11, RNA in situ) PMID:12835380; 6 more
- unpg (unplugged): (embryonic stage 11, in situ reporter) PMID:12835380; (embryonic stage 10, in situ reporter) PMID:12835380; 1 more
- Vsx1 (Visual system homeobox 1): (embryonic stage 9, RNA in situ)
- wor (worniu): (embryonic stage 12, RNA in situ) PMID:10562554; (embryonic stage 15, RNA in situ) PMID:10562554; 12 more

Structure: procephalic neurogenic region
Tissue which becomes morphologically distinct shortly after cephalic furrow formation as two strips of about 80 enlarged cells which extend dorso-ventrally on either side of the developing head. It gives rise to neuroblasts of the brain.
Identifier: FBbt:00001058
Synonyms: pregnathal neuroectoderm; procephalic neuroectoderm
Parent terms: is a neurogenic region; part of anterior ectoderm; part of embryonic head
Child terms with annotated genes: central brain anlage (345)
